# retinitis pigmentosa 42

Organism: Rattus norvegicus
Source: Rat Genome Database disease ontology annotations
Evidence codes: ISO sequence orthology

A retinitis pigmentosa that has material basis in mutation in the KLHL7 gene on chromosome 7p15.3.

Genes annotated directly (1):
- Klhl7 (kelch-like family member 7): ISO from CTD; ISO from OMIM; ISO from ClinVar PMID:19520207

Identifier: DOID:0110386
Synonyms: RP42
Parent terms: is a autosomal dominant disease; is a retinitis pigmentosa
